Organism: Rattus norvegicus
Source: Rat Genome Database disease ontology annotations
Evidence codes: ISO sequence orthology

Genes annotated directly (1):
- Polg (DNA polymerase gamma, catalytic subunit): ISO from OMIM; ISO from ClinVar PMID:10814718; ISO from ClinVar PMID:11431686; 2 more

Disease: mitochondrial DNA depletion syndrome 4B
A mitochondrial DNA depletion syndrome that is characterized by chronic gastrointestinal dysmotility and pseudoobstruction, cachexia, progressive external ophthalmoplegia, axonal sensory ataxic neuropathy, and muscle weakness, and has material basis in autosomal recessive inheritance of compound heterozygous mutation in the mitochondrial DNA polymerase gamma gene (POLG) on chromosome 15q26.
Identifier: DOID:0080123
Synonyms: mitochondrial DNA depletion syndrome 4B (MNGIE type); mitochondrial neurogastrointestinal encephalopathy syndrome, POLG-related; MNGIE, POLG-related; MTDPS4B
Parent terms: is a autosomal recessive disease; is a Mitochondrial DNA Depletion Syndrome, MNGIE Type
